Organism: Sus scrofa
Source: Gene Ontology annotations
Aspect: biological process
Evidence codes: IEA electronic annotation

Genes annotated directly: involved in, IEA (4):
KCNH2, KCNJ2, KCNE1, KCNQ1

Further genes annotated to more specific terms (6):
- KCNE2 (potassium voltage-gated channel subfamily E regulatory subunit 2)
- KCNE4 (potassium voltage-gated channel subfamily E regulatory subunit 4)
- KCNE5 (potassium voltage-gated channel subfamily E regulatory subunit 5)
- KCNJ5 (potassium inwardly rectifying channel subfamily J member 5)
- KCNJ8 (potassium inwardly rectifying channel subfamily J member 8)
- SCN2B (sodium voltage-gated channel beta subunit 2)

GO term: membrane repolarization during cardiac muscle cell action potential
The process in which ions are transported across a membrane such that the cardiac muscle cell plasma membrane potential changes in the direction from the positive membrane potential at the peak of the action potential towards the negative resting potential.
Identifier: GO:0086013
Parent terms: is a membrane repolarization during action potential; is a cardiac muscle cell membrane repolarization; part of cardiac muscle cell action potential
Child terms with annotated genes: membrane repolarization during atrial cardiac muscle cell action potential (2); membrane repolarization during ventricular cardiac muscle cell action potential (8)
